Compounds and their targets, DrugCentral
Organism: Mesocricetus auratus

clorotepine: Alpha-1B adrenergic receptor (ADRA1B; pKi 9.25; gpcr)
isoprenaline: Beta-2 adrenergic receptor (ADRB2; pKi 6.87; gpcr)
levisoprenaline: Beta-2 adrenergic receptor (ADRB2; pKi 6.87; gpcr)
norepinephrine: Alpha-1B adrenergic receptor (ADRA1B; pKi 6.58; gpcr)
oxymetazoline: Alpha-1B adrenergic receptor (ADRA1B; pKi 6.69; gpcr)
phentolamine: Alpha-1B adrenergic receptor (ADRA1B; pKi 6.66; gpcr)
phenylephrine: Alpha-1B adrenergic receptor (ADRA1B; pKi 5.9; gpcr)
phenylpropanolamine: Alpha-1B adrenergic receptor (ADRA1B; pKi 5.02; gpcr)
prazosin: Alpha-1B adrenergic receptor (ADRA1B; pKi 9.08; gpcr)
sertindole: Alpha-1B adrenergic receptor (ADRA1B; pKi 9.48; gpcr)
tamsulosin: Alpha-1B adrenergic receptor (ADRA1B; pKi 9.7; gpcr)
terazosin: Alpha-1B adrenergic receptor (ADRA1B; pKi 9.16; gpcr)
